# P5.p(WBbt:0006893)

Organism: Caenorhabditis elegans
Source: WormEnrichr library Anatomic Associations WormBase 2018
Set type: genes associated with an anatomical structure

Genes (70):
- alg-1 (Protein argonaute-1)
- alx-1 (Apoptosis-linked gene 2-interacting protein X 1)
- apr-1 (Adenomatous polyposis coli protein;Adenomatous polyposis coli protein-related protein 1)
- atg-4.1 (Cysteine protease atg-4.1)
- bar-1 (Beta-catenin/armadillo-related protein 1)
- cdf-1 (Cation diffusion facilitator family protein 1;Zinc transporter 1)
- ceh-20 (Homeobox protein ceh-20)
- cki-1 (Cyclin-dependent kinase inhibitor 1)
- cki-2 (Cyclin-dependent kinase inhibitor domain-containing protein)
- dab-1 (PID domain-containing protein)
- daf-12 (Nuclear hormone receptor HR3;Nuclear hormone receptor family member daf-12)
- ddb-1 (DNA damage-binding protein 1)
- dep-1 (Receptor-type tyrosine-protein phosphatase dep-1)
- dpy-22 (Mediator of RNA polymerase II transcription subunit 12)
- dre-1 (F-box domain-containing protein;F-box protein dre-1)
- ect-2 (Protein ECT2)
- egl-17 (uncharacterized protein)
- egl-18 (Putative transcription factor egl-18)
- eor-1 (C2H2-type domain-containing protein;Zinc finger protein)
- eor-2 (EOR-2)
- eps-8 (SAM domain-containing protein;SH3 domain-containing protein)
- evl-20 (ADP-ribosylation factor-like protein 2)
- gon-14 (HAT C-terminal dimerization domain-containing protein)
- lag-2 (Protein lag-2)
- let-23 (Receptor tyrosine-protein kinase let-23;receptor protein-tyrosine kinase)
- let-418 (Protein let-418)
- let-502 (Rho-associated protein kinase let-502)
- let-60 (Ras protein let-60)
- let-7 (ncRNA)
- let-765 (Protein strawberry notch homolog)
- lin-11 (Protein lin-11)
- lin-12 (lin-12/Notch intracellular domain)
- lin-17 (Frizzled-4)
- lin-25 (Protein lin-25)
- lin-31 (Protein lin-31)
- lin-35 (Retinoblastoma-like protein homolog lin-35)
- lin-36 (Protein lin-36)
- lin-39 (Homeobox protein lin-39)
- lin-4 (ncRNA)
- lin-53 (putative histone-binding protein lin-53)
- lip-1 (Dual specificity protein phosphatase lip-1)
- lst-5 (C2H2-type domain-containing protein)
- mir-48 (ncRNA)
- mir-61 (ncRNA)
- mir-84 (ncRNA)
- nhr-25 (Nuclear hormone receptor family member nhr-25)
- osm-11 (Notch ligand osm-11)
- pak-1 (Serine/threonine-protein kinase pak-1)
- plx-1 (Sema domain-containing protein)
- pry-1 (Axin-like protein pry-1)
- puf-8 (PUM-HD domain-containing protein)
- ref-2 (Zinc finger transcription factor ref-2)
- sel-1 (S5 DRBM domain-containing protein)
- sel-2 (Putative neurobeachin homolog)
- sel-8 (Protein lag-3)
- sem-4 (Spalt-like protein sem-4)
- sem-5 (Sex muscle abnormal protein 5)
- set-1 (Histone-lysine N-methyltransferase set-1;SET domain-containing protein)
- set-16 (PHD-type domain-containing protein)
- set-2 (Histone-lysine N-methyltransferase set-2)
- smo-1 (Small ubiquitin-related modifier)
- smp-1 (Sema domain-containing protein;Semaphorin-1A)
- sop-3 (Mediator complex subunit 1;Mediator of RNA polymerase II transcription subunit 1.1)
- sur-2 (Mediator of RNA polymerase II transcription subunit 23)
- sur-5 (Acetoacetyl-CoA synthetase)
- trr-1 (Transcription-associated protein 1)
- unc-62 (Homeobox protein unc-62)
- vav-1 (Protein vav;Protein vav-1)
- vrk-1 (Serine/threonine-protein kinase VRK1)
- wdr-5.1 (WD repeat-containing protein wdr-5.1)
